Organism: Mus musculus
Source: miEAA, GO Annotations indirect mature

microRNAs (57):
- mmu-miR-105
- mmu-miR-1187
- mmu-miR-1195
- mmu-miR-1198-5p
- mmu-miR-1199-5p
- mmu-miR-129-1-3p
- mmu-miR-129-2-3p
- mmu-miR-129-5p
- mmu-miR-150-5p
- mmu-miR-1896
- mmu-miR-1971
- mmu-miR-1981-5p
- mmu-miR-291a-3p
- mmu-miR-294-3p
- mmu-miR-295-3p
- mmu-miR-297a-5p
- mmu-miR-297b-5p
- mmu-miR-297c-5p
- mmu-miR-302a-3p
- mmu-miR-302b-3p
- mmu-miR-302d-3p
- mmu-miR-3064-5p
- mmu-miR-3065-5p
- mmu-miR-3069-5p
- mmu-miR-3082-5p
- mmu-miR-3085-3p
- mmu-miR-3089-5p
- mmu-miR-3110-5p
- mmu-miR-324-3p
- mmu-miR-344d-3p
- mmu-miR-344e-3p
- mmu-miR-34a-5p
- mmu-miR-34b-5p
- mmu-miR-34c-5p
- mmu-miR-410-3p
- mmu-miR-449a-5p
- mmu-miR-449b
- mmu-miR-449c-5p
- mmu-miR-466a-5p
- mmu-miR-466d-5p
- mmu-miR-466e-5p
- mmu-miR-466i-5p
- mmu-miR-466k
- mmu-miR-466l-3p
- mmu-miR-466l-5p
- mmu-miR-466p-5p
- mmu-miR-5101
- mmu-miR-511-3p
- mmu-miR-5125
- mmu-miR-5127
- mmu-miR-539-5p
- mmu-miR-665-3p
- mmu-miR-690
- mmu-miR-706
- mmu-miR-743a-3p
- mmu-miR-743b-3p
- mmu-miR-804

microRNA set: hyaluronan metabolic process (GO:0030212)
